negative regulation of cytoplasmic translation
Saccharomyces cerevisiae S288C, Gene Ontology annotations

Any process that stops, prevents or reduces the frequency, rate or extent of cytoplasmic translation.

Identifier: GO:2000766
Parent terms: is a negative regulation of translation; is a regulation of cytoplasmic translation
Regulates: negatively regulates cytoplasmic translation
Child terms with annotated genes: cytosolic ribosome hibernation (2)
Aspect: biological process
Evidence codes: IDA direct assay; IMP mutant phenotype

Genes annotated directly (5):
- TIS11 (Tis11p): involved in, IDA (part of electron transport coupled proton transport) PMID:35858543
- SKP1 (SCF ubiquitin ligase subunit SKP1): involved in, IMP (has input ROK1) PMID:26310304
- TPK2 (cAMP-dependent protein kinase catalytic subunit TPK2): involved in, IMP (part of G1 to G0 transition) PMID:22899713
- TPK3 (cAMP-dependent protein kinase catalytic subunit TPK3): involved in, IMP (part of G1 to G0 transition) PMID:22899713
- PSK2 (serine/threonine protein kinase PSK2): involved in, IMP (has input ROK1) PMID:26310304

Further genes annotated to more specific terms (2):
LSO2, STM1
